Organism: Homo sapiens
Source: DSigDB
Evidence: approved drug, ChEMBL activity

Targets (1):
- MAPK1 (mitogen-activated protein kinase 1): Potency 25118.9 nM

Compound: zalcitabine
